abnormal galactose homeostasis
Mus musculus, Mouse Genome Informatics, Mammalian Phenotype annotations of single-gene genotypes

anomaly in the processes involved in the maintenance of an internal equilibrium of galactose in the fluids and tissues

Identifier: MP:0004018
Parent terms: is a abnormal homeostasis

Genes whose perturbation gives this phenotype (1):
- Galt (galactose-1-phosphate uridyl transferase): Galt<tm1Sgl>/Galt<tm1Sgl> PMID:11286504; Galt<Gt(E285B04)Wrst>/Galt<Gt(E285B04)Wrst> PMID:24549051
